GO term: negative regulation of androgen receptor signaling pathway
Species: Gallus gallus
Database: Gene Ontology annotations
Description: Any process that decreases the rate, frequency, or extent of the androgen receptor signaling pathway.
Identifier: GO:0060766
Synonyms: negative regulation of androgen receptor signalling pathway
Parent terms: is a negative regulation of intracellular steroid hormone receptor signaling pathway; is a regulation of androgen receptor signaling pathway
Regulates: negatively regulates androgen receptor signaling pathway
Aspect: biological process
Evidence codes: IEA electronic annotation

Genes annotated directly: involved in, IEA (10):
NCOR1, HDAC1, FOXP1, TCF7L2, SFRP1, HEYL, SIRT1, DAB2, NCOR2, SMARCA4
